Gene list: Ras protein signal transduction
Species: Homo sapiens
Database: Harmonizome dataset GO Biological Process Annotations 2025
Description: A series of molecular signals within the cell that are mediated by a member of the Ras superfamily of proteins switching to a GTP-bound active state. (Gene Ontology, GO_0007265)
Link: http://amigo.geneontology.org/amigo/term/GO:0007265
Set type: biological process
Association: gene-biological process associations from curated gene annotations
Measurement: association by literature curation

Genes (69):
- ADRA2A (adrenoceptor alpha 2A)
- ARHGAP9 (Rho GTPase activating protein 9)
- BCL11B (BCL11 transcription factor B)
- C6orf89 (chromosome 6 open reading frame 89)
- CCNA2 (cyclin A2)
- CDK2 (cyclin dependent kinase 2)
- CDKN2A (cyclin dependent kinase inhibitor 2A)
- CDPF1 (cysteine rich DPF motif domain containing 1)
- CRKL (CRK like proto-oncogene, adaptor protein)
- DOK1 (docking protein 1)
- DOK2 (docking protein 2)
- DOK3 (docking protein 3)
- ERAS (ES cell expressed Ras)
- FGF13 (fibroblast growth factor 13)
- G3BP1 (G3BP stress granule assembly factor 1)
- G3BP2 (G3BP stress granule assembly factor 2)
- GNB1 (G protein subunit beta 1)
- GRAP (GRB2 related adaptor protein)
- GRAP2 (GRB2 related adaptor protein 2)
- GRB2 (growth factor receptor bound protein 2)
- HRAS (HRas proto-oncogene, GTPase)
- IGF1 (insulin like growth factor 1)
- KSR1 (kinase suppressor of ras 1)
- KSR2 (kinase suppressor of ras 2)
- MAPKAPK5 (MAPK activated protein kinase 5)
- MRAS (muscle RAS oncogene homolog)
- NF1 (neurofibromin 1)
- NRAS (NRAS proto-oncogene, GTPase)
- NTN1 (netrin 1)
- PARK7 (Parkinsonism associated deglycase)
- PLCE1 (phospholipase C epsilon 1)
- PLK2 (polo like kinase 2)
- PRKCSH (PRKCSH beta subunit of glucosidase II)
- RALA (RAS like proto-oncogene A)
- RALB (RAS like proto-oncogene B)
- RALGDS (ral guanine nucleotide dissociation stimulator)
- RALGPS1 (Ral GEF with PH domain and SH3 binding motif 1)
- RALGPS2 (Ral GEF with PH domain and SH3 binding motif 2)
- RAPGEF1 (Rap guanine nucleotide exchange factor 1)
- RAPGEF2 (Rap guanine nucleotide exchange factor 2)
- RAPGEF3 (Rap guanine nucleotide exchange factor 3)
- RAPGEF4 (Rap guanine nucleotide exchange factor 4)
- RAPGEF5 (Rap guanine nucleotide exchange factor 5)
- RAPGEF6 (Rap guanine nucleotide exchange factor 6)
- RAPGEFL1 (Rap guanine nucleotide exchange factor like 1)
- RASGEF1A (RasGEF domain family member 1A)
- RASGEF1B (RasGEF domain family member 1B)
- RASGEF1C (RasGEF domain family member 1C)
- RASGRF1 (Ras protein specific guanine nucleotide releasing factor 1)
- RASGRF2 (Ras protein specific guanine nucleotide releasing factor 2)
- RASGRP1 (RAS guanyl releasing protein 1)
- RASGRP2 (RAS guanyl releasing protein 2)
- RASGRP3 (RAS guanyl releasing protein 3)
- RASGRP4 (RAS guanyl releasing protein 4)
- RASSF1 (Ras association domain family member 1)
- RB1 (RB transcriptional corepressor 1)
- RGL2 (ral guanine nucleotide dissociation stimulator like 2)
- RGL3 (ral guanine nucleotide dissociation stimulator like 3)
- RGL4 (ral guanine nucleotide dissociation stimulator like 4)
- RIT2 (Ras like without CAAX 2)
- RRAS (RAS related)
- RRAS2 (RAS related 2)
- SHTN1 (shootin 1)
- SOS1 (SOS Ras/Rac guanine nucleotide exchange factor 1)
- SOS2 (SOS Ras/Rho guanine nucleotide exchange factor 2)
- SPNS1 (SPNS lysolipid transporter 1, lysophospholipid)
- TP53 (tumor protein p53)
- USP50 (ubiquitin specific peptidase 50)
- USP8 (ubiquitin specific peptidase 8)
